Organism: Xenopus laevis
Source: Gene Ontology annotations
Aspect: cellular component
Evidence codes: IEA electronic annotation

Genes annotated directly: part of, IEA (4):
- mtx3.L (metaxin 3 L homeolog)
- mtx1.S (metaxin 1 S homeolog)
- mtx2.L (metaxin 2 L homeolog)
- mtx2.S (metaxin 2 S homeolog)

GO term: SAM complex
A large complex of the mitochondrial outer membrane that mediates sorting of some imported proteins to the outer membrane and their assembly in the membrane; functions after import of incoming proteins by the mitochondrial outer membrane translocase complex.
Identifier: GO:0001401
Synonyms: mitochondrial sorting and assembly machinery complex; TOB complex
Parent terms: is a mitochondrial outer membrane translocase complex
